# MP_ABNORMAL_HEART_VENTRICLE_MORPHOLOGY

Organism: Mus musculus
Source: MSigDB 2026.2.Mm, Mammalian Phenotype Ontology

any structural anomaly of one or both of the two lower chambers of the heart

Members (809):
3425401B19Rik, 4933434E20Rik, 5430431A17Rik, Aak1, Aars1, Aars2, Abca1, Abcc9, Abcg8, Abl1, Ace2, Ackr3, Acot12, Acsm1, Actn2, Actn4, Acvr2b, Acvrl1, Ada, Adam17, Adam19, Adamts19, Adamts3, Adamts6, Adamtsl2,
Adcy9, Adgrg6, Adgrl2, Adipoq, Adipor1, Adm, Adora2a, Adra1b, Adra2b, Adtrp, Agtr1a, Agtr2, Aifm1, Aip, Akap12, Aldh1a2, Aldob, Alpk3, Ankle2, Ankrd1, Ankrd17, Anks1, Anks6, Aoc1, Ap2b1,
Ap3m2, Aplnr, Apol10b, Arb2a, Arhgap24, Arhgap29, Arhgap40, Arhgef17, Arid1a, Arid2, Ascc1, Ascc2, Atad5, Atcayos, Ate1, Atg13, Atg16l1, Atp11a, Atp13a3, Atp1a1, Atp2a2, Atp6ap2, B9d1, B9d2, Bag5,
Baiap2, Baz1b, Bcl6, Bicc1, Bicra, Bin1, Blvrb, Bmp10, Bmp4, Bmpr2, Brat1, Brd2, Btbd7, Bud13, Bysl, Cacna1c, Calb1, Calr, Camsap3, Cap2, Capn2, Capza2, Carm1, Casp8, Casq2,
Casz1, Cav1, Cav3, Cavin1, Cbl, Cbx6, Cc2d2a, Ccdc39, Ccl2, Ccn1, Ccn3, Ccp110, Ccr2, Cdc123, Cdc42ep1, Cdk13, Cdk5rap3, Cela2a, Cep290, Cers1, Cert1, Cfap53, Cfc1, Chchd10, Chd4,
Chd7, Chfr, Chga, Chrd, Chst11, Chtop, Cib2, Cir1, Cited2, Ckm, Ckmt2, Clu, Cluh, Cmip, Cmtm3, Cmya5, Cngb3, Cnot3, Cnot6l, Cntrl, Cog6, Col11a1, Col1a1, Col1a2, Col4a2,
Cox14, Cox7a1, Cplane1, Cplane2, Cpxm2, Crebbp, Creld2, Crim1, Crk, Crkl, Cryab, Csde1, Csnk2a1, Csrp3, Ctcf, Ctnna3, Ctsl, Cxadr, Cxcl12, Cxcr4, Cybb, Cyfip2, Cyp26b1, Cyp2j5, Cyp51,
D830005E20Rik, D930028M14Rik, Daam1, Dand5, Daw1, Dctn5, Ddx3x, Defb43, Des, Dhrs3, Dhx16, Dhx35, Dis3l, Dkk1, Dlc1, Dll4, Dmd, Dnaaf4, Dnah11, Dnah5, Dnai1, Dnase1l2, Dnd1, Dnm2, Dnmt3b,
Dock1, Drc1, Dsc2, Dsg2, Dsp, Dusp7, Dusp8, Dvl2, E2f6, Ece1, Ecsit, Eddm3b, Edn1, Ednra, Efcab14, Efna1, Efnb2, Eftud2, Egfr, Egln1, Egr2, Ehbp1l1, Eif4h, Eln, Eloa,
Emc10, Emc4, Eng, Ep300, Epas1, Ephb4, Epo, Epor, Erbb2, Erbb4, Erg, Ergic2, Ergic3, Esr2, Ets1, Evl, F2r, Fadd, Fam120b, Fancm, Fat3, Fbln1, Fbln5, Fbn1, Fbxo22,
Fbxo36, Fbxw5, Fcrl6, Fendrr, Fes, Fgf15, Fgf16, Fgf9, Fgfr2, Fgfrl1, Fitm1, Fitm2, Fkbp1a, Fkbp1b, Flna, Flrt2, Fnip1, Foxc1, Foxc2, Foxh1, Foxj1, Foxm1, Foxp1, Fras1, Fuz,
Fzd8, Gaa, Gab1, Galnt1, Gas2l2, Gas2l3, Gata3, Gata4, Gata5, Gbe1, Gbx2, Gcdh, Gja1, Gja5, Gjc1, Gla, Gldc, Glyr1, Gng5, Gngt2, Gpc3, Gpld1, Greb1l, Grem2, Grhl2,
Grk2, Gt(ROSA)26Sor, Gucy1a1, Gys1, H13, Hand1, Hand2, Hand2os1, Has2, Hat1, Hbegf, Hcfc1, Hdac2, Hdac7, Hdac9, Hdnr, Hectd1, Heg1, Hells, Hexim1, Hey2, Hgsnat, Hhex, Hic2, Hif1a,
Hif3a, Hilpda, Hmcn2, Hmga1, Hmox1, Hnrnpa1, Hopx, Hoxa1, Hoxa13, Hoxa3, Hoxb4, Hras, Hrc, Hspb7, Hspb8, Hspg2, Htr2b, Hycc1, Idua, Ier3, Ift140, Ift172, Ift25, Ift88, Igf2,
Igf2r, Igfbp3, Ighmbp2, Il17rd, Il18, Il6, Il6st, Impact, Ins2, Invs, Iqcb1, Iqgap3, Irak4, Irx4, Isl1, Ism1, Itgav, Itgb3, Itgb8, Itpa, Jag1, Jarid2, Jmjd6, Jun, Jup,
Kat6a, Kcnj8, Kcnn4, Kcns2, Kctd15, Kdm1a, Kdm6a, Kidins220, Kif7, Kl, Klf15, Klf3, Klk1, Kras, Krt1, Lama4, Lama5, Lamp2, Lats2, Lbx1, Ldb3, Lefty1, Lefty2, Lemd2, Lemd3,
Lep, Lepr, Leprotl1, Lin28a, Lmna, Lmod2, Lox, Loxl2, Lpo, Lrig3, Lrp1, Lrp2, Lrrc10, Lsm1, Ltbp1, Ltbp4, Luzp1, Ly6e, Man1b1, Map3k1, Map3k12, Map3k3, Mapk11, Mapk7, Mapkap1,
Matr3, Mb, Mdc1, Mdh1, Mecom, Med1, Med24, Mef2a, Mef2c, Megf8, Meis1, Memo1, Men1, Mgp, Mgrn1, Mir145a, Mir1a-1, Mir1a-2, Mir208a, Mir22, Mir350, Mir503hg, Mlip, Mlkl, Mmachc,
Mmp2, Mmp21, Mmp9, Morc2a, Mosmo, Mospd3, Mpl, Mpp3, Mrgprd, Mrps12, Mrtfa, Mrtfb, Msx3, mt-Co1, Mta1, Mthfd2, Mus81, Mybpc3, Mybphl, Mycn, Myh10, Myh11, Myh6, Myl2, Myl7,
Mylk3, Myoz2, Mypn, Naca, Napa, Nat8f5, Ncam2, Ncf1, Ncoa6, Ncor1, Ncor2, Ndst1, Ndufa6, Ndufs6, Nedd4l, Nek1, Nek8, Nexn, Nf1, Nfat5, Nfatc1, Ngf, Nipbl, Nkx2-5, Nodal,
Nol3, Nos1, Nos2, Nos3, Notch1, Npat, Nppa, Nppb, Npr1, Nprl3, Nr1d2, Nr2f2, Nrg1, Nsd2, Ntf3, Ntrk3, Nxn, Odad2, Opa3, Osr1, Otud6b, Otud7b, Ovol2, Oxa1l, Pabir1,
Pak4, Pard3, Pard3b, Parp2, Pax3, Pax9, Pbrm1, Pbx1, Pcdha9, Pcdhgc3, Pcnt, Pcsk5, Pcsk6, Pdc, Pdcd1, Pdgfa, Pdgfb, Pdgfra, Pdgfrb, Pdlim3, Pdlim5, Pdpn, Pds5a, Pds5b, Pepd,
Pex1, Pfkfb2, Pfkm, Pgap2, Phc1, Phf8, Pierce1, Pigv, Pik3cg, Pikfyve, Pip5k1c, Pitx2, Pkd1, Pkd2, Pkp2, Pla2g4a, Plagl1, Plat, Platr4, Plce1, Plin5, Plod2, Plvap, Plxnd1, Pmm2,
Pnmt, Pnn, Pnpla2, Pogz, Polg, Por, Pparg, Ppp1r12b, Ppp1r13l, Ppp1r14d, Ppp2r5c, Ppp3cb, Ppp3r1, Prdm1, Prdm15, Prdm16, Prdm4, Prdm8, Prex2, Prickle1, Prmt7, Prrc2b, Prss48, Psen1, Psme4,
Psph, Ptcd1, Ptcd2, Ptger4, Ptk7, Ptpn11, Qrich1, Raf1, Rai2, Rala, Ramp2, Rangrf, Rap1gds1, Rb1cc1, Rbm20, Rbm39, Rbp4, Rbpj, Rbpms, Rere, Rfx3, Rheb, Ripply3, Rit1, Rnf4,
Rnf41, Robo1, Ror2, Rpgrip1l, Rpl5, Rps6ka2, Rpsa, Rreb1, Rtel1, Rxfp3, Rxra, Ryr1, Ryr2, S100a1, Sall4, Sap130, Sc5d, Scmh1, Scn2b, Scn5a, Scn8a, Scube3, Sdc2, Sec13, Sec24b,
Sema3a, Sema3c, Sema3d, Serac1, Setd5, Sgcd, Sgcg, Sh3pxd2a, Sh3pxd2b, Shc1, Shroom3, Sinhcaf, Sirt1, Skil, Slc10a2, Slc2a12, Slc2a4, Slc30a7, Slc38a7, Slc39a4, Slc39a8, Slc4a1, Slc5a7, Slc6a4, Slc6a6,
Slc7a7, Slc8a1, Slco2a1, Slit2, Slit3, Smad6, Smad7, Smarca4, Smarcd3, Smg9, Smtn, Smyd1, Snrk, Snx25, Sod2, Sod3, Sos1, Sox11, Sox4, Speg, Spp1, Sptbn1, Srp72, Srsf10, Srsf5,
Ssr1, Ssr2, Stat1, Stk39, Sufu, Sulf1, Synm, Syt1, Tab1, Taco1, Tal1, Tatdn1, Tbx1, Tbx2, Tbx20, Tbx3, Tbx5, Tcf7l2, Tctn2, Tdg, Tead1, Tek, Tent5c, Terc, Tfap2a,
Tgfb2, Tgfbr3, Th, Thap11, Thbs1, Thbs4, Thra, Timp3, Timp4, Tll1, Tlr2, Tmem100, Tmem138, Tmem67, Tmem94, Tnf, Tnnc1, Tnni3, Tnni3k, Tnnt2, Tonsl, Trabd2b, Traf6, Trappc10, Trappc9,
Trex1, Trim37, Trim45, Trim54, Trim63, Trip11, Trp53bp1, Trp53bp2, Trpm2, Tsc2, Ttn, Tulp4, Txnip, Txnrd2, Ube3c, Ubp1, Ucp1, Vangl2, Vav2, Vav3, Vcam1, Vcan, Vdr, Vegfa, Vegfb,
Vgll4, Vip, Wasf2, Wdfy3, Wdpcp, Wdr11, Wdr27, Wnk1, Wnt5a, Wrn, Xbp1, Xirp1, Xirp2, Xpnpep1, Yipf5, Ywhae, Ywhaq, Zbtb14, Zdhhc16, Zdhhc2, Zfp235, Zfp280d, Zfp366, Zfp36l1, Zfp418,
Zfp595, Zfpm2, Zic2, Zic3, Zmpste24, Zmym6, Zmynd11, Zscan10, Zswim8

Exact source: MP:0005294
